Organism: Danio rerio
Source: Gene Ontology annotations
Aspect: biological process
Evidence codes: IBA biological aspect of ancestor; IDA direct assay; IEA electronic annotation; IGI genetic interaction; IMP mutant phenotype; ISS sequence or structural similarity

Genes annotated directly (24):
- axin1 (axin 1): acts upstream of or within, IMP PMID:9007240
- chd8 (chromodomain helicase DNA binding protein 8): involved in, IMP PMID:24998929
- dixdc1a (DIX domain containing 1a): acts upstream of or within, IMP PMID:12526749
- dpysl2b (dihydropyrimidinase like 2b): acts upstream of or within, IGI with ZFIN:ZDB-GENO-230612-1, ZFIN:ZDB-MRPHLNO-121029-3 PMID:35929227; IGI with ZFIN:ZDB-GENO-230612-5 PMID:35929227; IGI with ZFIN:ZDB-MRPHLNO-050906-3, ZFIN:ZDB-MRPHLNO-121029-1 PMID:35929227; IMP PMID:35929227
- dpysl3 (dihydropyrimidinase like 3): acts upstream of or within, IGI with ZFIN:ZDB-GENO-230612-1, ZFIN:ZDB-MRPHLNO-121029-3 PMID:35929227; IGI with ZFIN:ZDB-GENO-230612-5 PMID:35929227; IGI with ZFIN:ZDB-MRPHLNO-050906-3, ZFIN:ZDB-MRPHLNO-121029-3 PMID:35929227; IMP PMID:35929227
- draxina (dorsal inhibitory axon guidance protein a): involved in, ISS; IBA; IEA
- epha4a (eph receptor A4a): acts upstream of or within, IMP PMID:8692269
- fezf2 (FEZ family zinc finger 2): acts upstream of or within, IMP PMID:12469125
- fgf16 (fibroblast growth factor 16): acts upstream of or within, IMP PMID:25357195
- lhx2b (LIM homeobox 2b): acts upstream of or within, IMP PMID:16436624
- lhx5 (LIM homeobox 5): acts upstream of or within, IDA PMID:16854974; IMP PMID:16854974
- lmo4la (LIM domain only 4-like a): acts upstream of or within, IDA PMID:17692837; IMP PMID:17692837
- med12 (mediator complex subunit 12): acts upstream of or within, IMP PMID:16344459
- npas4a (neuronal PAS domain protein 4a): acts upstream of or within, IMP PMID:25538572
- rax (retina and anterior neural fold homeobox): acts upstream of or within, IMP PMID:16818451
- shha (sonic hedgehog signaling molecule a): acts upstream of or within, IMP PMID:16452095
- shhb (sonic hedgehog signaling molecule b): acts upstream of or within, IMP PMID:16452095
- smo (smoothened, frizzled class receptor): acts upstream of or within, IMP PMID:15533825
- snf8 (SNF8 subunit of ESCRT-II): acts upstream of or within, IMP PMID:38423010
- tcf7l1a (transcription factor 7 like 1a): acts upstream of or within, IGI with ZFIN:ZDB-GENO-080909-1, ZFIN:ZDB-MRPHLNO-111104-1 PMID:22007134
- tdgf1 (teratocarcinoma-derived growth factor 1): acts upstream of or within, IMP PMID:9053309
- vax2 (ventral anterior homeobox 2): involved in, ISS
- vsx1 (visual system homeobox 1 homolog, chx10-like): acts upstream of or within, IMP PMID:25150888
- yaf2 (YY1 associated factor 2): acts upstream of or within, IMP PMID:16891308

Genes annotated directly: involved in, IBA (5):
draxinb, pax6a, sox2, neurog1, pax6b

Further genes annotated to more specific terms (72):
fgf3, ndnf, arxa, arnt2, oxtra, greb1, anos1a, nsfa, dzip1, ascl1a, etv5b, dcc, dlb, zgc:110006, bsx, wnt4, paqr5b, arl13b, fxr1, pitx2, spaw, cars2, sall1a, mettl3, lhx8b,
cyp26a1, lhx1a, prop1, dmrta2, cetn4, notch1a, six1b, sall3b, zdhhc16a, msi2b, lef1, sim1a, lhx9, dla, exoc7, wif1, btbd3a, neurod4, btbd3b, tbx2b, pals1a, agtpbp1, tbxta, sox14, gdnfa,
pitx3, mib1, lhx4, gpr101, daam1a, gli1, csrnp1b, disp1, otpb, ptprsa, nr2e3, klc1a, ulk2, wls, prox1a, dand5, lgr4, alcamb, acvr1l, foxh1, mettl14, fgfr2

GO term: forebrain development
The process whose specific outcome is the progression of the forebrain over time, from its formation to the mature structure. The forebrain is the anterior of the three primary divisions of the developing chordate brain or the corresponding part of the adult brain (in vertebrates, includes especially the cerebral hemispheres, the thalamus, and the hypothalamus and especially in higher vertebrates is the main control center for sensory and associative information processing, visceral functions, and voluntary motor functions).
Identifier: GO:0030900
Synonyms: prosencephalon development
Parent terms: is a animal gross anatomical part developmental process; part of brain development
Child terms with annotated genes: diencephalon development (57); telencephalon development (24); limbic system development (17); cell proliferation in forebrain (2); forebrain regionalization (4); forebrain generation of neurons (15); forebrain cell migration (2); forebrain morphogenesis (2)
